Butterfly vertebral arch
Homo sapiens, Human Phenotype Ontology gene annotations

Butterfly vertebrae have a cleft through the body of the vertebrae and a funnel shape at the ends.

Identifier: HP:0004617
Parent terms: is a Vertebral arch anomaly

Genes with this phenotype in their diseases (1):
- JAG1 (jagged canonical Notch ligand 1): Alagille syndrome due to a JAG1 point mutation (OMIM:118450, 1/4)
